Organism: Homo sapiens
Source: miEAA, GO Annotations indirect mature

microRNAs (27):
hsa-miR-493-5p, hsa-miR-548m, hsa-miR-6758-5p, hsa-miR-6844, hsa-miR-6830-3p, hsa-miR-331-3p, hsa-miR-196b-3p, hsa-miR-4282, hsa-miR-4477a, hsa-miR-30c-5p, hsa-miR-182-5p, hsa-miR-193b-3p, hsa-miR-6856-5p, hsa-miR-106b-3p, hsa-miR-590-3p, hsa-miR-1303, hsa-miR-15b-5p, hsa-miR-615-3p, hsa-miR-324-3p, hsa-miR-511-5p, hsa-let-7c-3p, hsa-miR-16-5p, hsa-let-7g-3p, hsa-miR-30e-3p, hsa-let-7a-2-3p,
hsa-miR-592, hsa-miR-4711-3p

microRNA set: positive regulation of cysteine-type endopeptidase activity involved in execution phase of apoptosis (GO:2001272)
